'de novo' cotranslational protein folding
Arabidopsis thaliana, Gene Ontology annotations

The process of assisting in the correct noncovalent assembly of the ribosome-bound nascent chains of a multidomain protein whilst other parts of the protein are still being translated.

Identifier: GO:0051083
Synonyms: 'de novo' co-translational protein folding; multidomain protein assembly; nascent polypeptide association
Parent terms: is a 'de novo' protein folding
Aspect: biological process
Evidence codes: IBA biological aspect of ancestor; IEA electronic annotation

Genes annotated directly (4):
- AT3G11450 (DnaJ and Myb-like DNA-binding domain-containing protein): involved in, IEA; IBA
- AT5G55220 (trigger factor type chaperone family protein): involved in, IBA
- maMYB (Duplicated homeodomain-like superfamily protein): involved in, IEA; IBA
- AT5G06110 (DnaJ and myb-like DNA-binding domain-containing protein): involved in, IEA; IBA
